# NONHSAG034913

Organism: Homo sapiens
Source: miEAA, NPInter precursor

microRNAs (2):
- hsa-mir-122
- hsa-mir-216b
